Organism: Mus musculus
Source: miEAA, NPInter mature

microRNAs (18):
mmu-miR-145a-3p, mmu-miR-761, mmu-miR-23b-3p, mmu-miR-30e-3p, mmu-miR-384-3p, mmu-miR-140-3p, mmu-miR-1929-5p, mmu-miR-30a-3p, mmu-miR-30d-5p, mmu-miR-495-3p, mmu-miR-214-3p, mmu-miR-377-3p, mmu-miR-431-3p, mmu-miR-22-3p, mmu-miR-30c-2-3p, mmu-miR-145b, mmu-miR-23a-3p, mmu-miR-30b-3p

microRNA set: Dcbld1
